SLC26A10P (Homo sapiens): relations recorded in MSigDB transcription factor motif sets

SLC26A10P has its expression controlled by ARNT; HIF1A; HNF4A; MYC; MYOD1; MYOG; REPIN1; STAT1; TCF3; TFAP4; UBP1; VDR; ZBTB14; ZEB1.